# protein farnesylation

Organism: Dictyostelium discoideum
Source: Gene Ontology annotations
Aspect: biological process
Evidence codes: ISS sequence or structural similarity

The covalent attachment of a farnesyl group to a protein.

Genes annotated directly (2):
- fntA (protein farnesyltransferase/geranylgeranyltransferase type I alpha subunit): acts upstream of or within, ISS | involved in, ISS
- fntB (protein farnesyltransferase beta subunit): acts upstream of or within, ISS | involved in, ISS

Identifier: GO:0018343
Synonyms: protein amino acid farnesylation
Parent terms: is a protein prenylation
